neural crest formation
Macaca mulatta, Gene Ontology annotations

The formation of the specialized region of ectoderm between the neural ectoderm (neural plate) and non-neural ectoderm. The neural crest gives rise to the neural crest cells that migrate away from this region as neural tube formation proceeds.

Identifier: GO:0014029
Parent terms: is a epithelial to mesenchymal transition; is a anatomical structure formation involved in morphogenesis; part of chordate embryonic development
Child terms with annotated genes: neural crest cell fate commitment (4)
Aspect: biological process
Evidence codes: IEA electronic annotation

Genes annotated directly: involved in, IEA (6):
CHRD, KBTBD8, KLHL12, LRP6, NOLC1, TCOF1

Further genes annotated to more specific terms (4):
EDN1, EDNRA, GSC, SOX9
